FLAVONE
Homo sapiens, DSigDB

Evidence: Therapeutic Target Database

Inhibitor (4):
ADORA3, AR, CYP19A1, GABRA1
